Organism: Caenorhabditis elegans
Source: Alliance of Genome Resources disease annotations
Evidence codes: IEA electronic annotation

Associated genes (1):
- ift-139 (Tetratricopeptide repeat protein 21 homolog): implicated via orthology, IEA based on TTC21A (Hsa)

Disease: spermatogenic failure 37
A spermatogenic failure characterized by multiple morphologic abnormalities of the flagella, asthenoteratozoospermia, and infertility that has material basis in homozygous or compound heterozygous mutation in the TTC21A gene on chromosome 3p22.2.
Identifier: DOID:0111927
Synonyms: SPGF37
Parent terms: is a autosomal recessive disease; is a spermatogenic failure
